# abnormal jaw muscle

Organism: Xenopus tropicalis
Source: Xenbase phenotype annotations

Abnormality of jaw muscle.

Genes whose perturbation gives this phenotype (1):
- acbd6 (acyl-CoA binding domain containing 6): CRISPR PMID:37951597

Identifier: XPO:0101457
Synonyms: abnormality of jaw muscle
